# folic acid-containing compound biosynthetic process

Organism: Xenopus laevis
Source: Gene Ontology annotations
Aspect: biological process
Evidence codes: IEA electronic annotation

The chemical reactions and pathways resulting in the formation of folic acid and its derivatives.

Genes annotated directly (1):
- fpgs.S (folylpolyglutamate synthase S homeolog): acts upstream of or within, IEA

Further genes annotated to more specific terms (10):
- dhfr.L (dihydrofolate reductase L homeolog)
- gch1.L (GTP cyclohydrolase 1 L homeolog)
- gch1.S (GTP cyclohydrolase 1 S homeolog)
- mthfd1.L (methylenetetrahydrofolate dehydrogenase (NADP+ dependent) 1, methenyltetrahydrofolate cyclohydrolase, formyltetrahydrofolate synthetase L homeolog)
- mthfd1l.L (methylenetetrahydrofolate dehydrogenase (NADP+ dependent) 1 like L homeolog)
- mthfr.L (methylenetetrahydrofolate reductase (NAD(P)H) L homeolog)
- mthfr.S (methylenetetrahydrofolate reductase (NAD(P)H) S homeolog)
- shmt1.L (serine hydroxymethyltransferase 1 (soluble) L homeolog)
- shmt2.L (serine hydroxymethyltransferase 2 (mitochondrial) L homeolog)
- shmt2.S (serine hydroxymethyltransferase 2 (mitochondrial) S homeolog)

Identifier: GO:0009396
Synonyms: folate and derivative biosynthesis; folate and derivative biosynthetic process; folate-containing compound biosynthesis; folate-containing compound biosynthetic process; folic acid and derivative biosynthesis; folic acid and derivative biosynthetic process
Parent terms: is a folic acid-containing compound metabolic process; is a modified amino acid biosynthetic process; is a pteridine-containing compound biosynthetic process
Child terms with annotated genes: tetrahydrofolate biosynthetic process (10); tetrahydrofolylpolyglutamate biosynthetic process (1)
